KLF15 (KLF transcription factor 15)
Homo sapiens, ChEA3 tissue library, prostate

Content: genes co-expressed with the factor in samples of this tissue

Co-expressed genes (300):
SCAND3, RBMX, HES7, RP11-249L21.4, TRO, CSKMT, CTC1, GOLGA6L17P, RP11-701H24.9, TMEM107, BLTP3A, RP11-514O12.4, RABGGTB, FCGR2A, CLIC4P1, SERBP1P1, PNLIP, NPM1P14, ZNF75A, SNHG32, CTD-3148I10.9, CPA1, HINT3, RP11-345J4.3, C19orf48P,
RPL7P9, ZNF853, FSD2, WAS, ABHD13, SETP5, TCAF1P1, SACK1F, MAGED4, PIGY, CCNL1, SHLD2P3, FCGBP, UBAP2, ARHGEF37, VSIG4, CYP4F22, NEK8, ZNF322P1, RP4-575N6.2, RP11-403B2.3, TAF1D, NOP58, TLR7, UST,
NDUFS7, AQP4, SPDYE22P, NOP56, RPL23A, RSL24D1P1, RP11-1217F2.9, AC097533.1, CH507-42P11.1, MTND6P2, ZNF736P8Y, C10orf62, RPL21P12, RP11-385M4.3, RPL7AP14, KRT18P64, PNRC2P1, EIF1AXP2, RHOQP2, PAICSP4, LENG9, RP1-102E24.1, RPL37P2, POM121L14P, TUBBP2,
IL6STP1, RP11-1094M14.7, SPPL2B, AC115617.2, RP11-490H24.5, SPON1, TPMTP1, KRT18P62, GNAQP1, MTND4LP30, FTH1P21, CASTOR2, TECPR1, CDC5L, DUXA, CD177P1, RETN, IGKV1D-42, SDR42E1P5, AC020983.5, TMC5, U91328.2, NMRK2, RPL6P27, RP11-302B13.5,
C14orf132, CDC42P2, GNL3, MLC1, GDI2P1, RP1-99E18.2, ZNF807P, RP5-875O13.7, SLC25A52, RP11-729L2.2, HSPA8P18, XXBAC-B33L19.15, RP5-828K20.1, CD300LF, TENT5D, FTLP3, CTC-441N14.4, ABC13-47656900H15.1, AC037459.4, RP11-305B6.1, CTRB2, PPP1R16B, SLC51B, EIF4A2, SPMAP2L,
IGHEP2, RP11-1099M24.7, INTS6P1, PMS2P4, TASL, RWDD4P1, GNGT2, IGBP1P4, NOX4, RP11-545A16.3, RP11-20I23.3, RP11-386M24.4, RP4-814D15.1, CFAP73, AL590762.11, CDS2, AC010522.1, RFX1, KY, YWHAZP3, RPL14P1, JKAMP, NPAS4, RP11-1012A1.4, PRSS55,
FOXK1, CELP, RP11-927P21.7, ANAPC1P1, COX20P1, C8orf44-SGK3, ENPP7P12, AP5B1, RPL12P17, MRC1, LGALS2, ANKK1, NWD1, ITGB1BP2, RP1-4G17.5, KCNT1, RAD51L3-RFFL, PDIA5, CRTC1, RPL3P7, TBC1D27P, RP11-570P14.1, AL358113.1, AL049829.1, HBZ,
PDGFRL, ADCY9, MTCO1P22, RP11-438J1.1, DKC1, PTPRJ, ZNRF2P1, RERG, RP11-638I8.1, AZGP1P1, CELSR1, GDF7, ELL2P1, RP11-47F1.1, RPL13AP25, CCAR1, DGCR8, AC009065.1, RPL21, KLHL36, RTEL1P1, RP11-157G21.2, CCDC134, ZGPAT, TBC1D16,
ZNF99, TFDP2, WBP1L, ZNF710, ZNF862, FCER2, PKDREJ, ERLN, PRSS2, DDX39B, KCTD7, LILRB2, SPATC1L, GNPTAB, SIGLEC1, CPAMD8, NPIPA5, CTF1, UBE4B, NKX3-1, RP11-524L6.2, MTMR8, HLA-DOB, PKD1P5, AC009487.6,
RP11-231C18.3, RP11-302B13.1, MYADML, PNCK, RP11-473P24.2, RREB1, KRT89P, SLC23A1, TRRAP, CPLX1, TMEM164, SALL4P7, TBL1X, CH17-125A10.1, DAGLA, MSANTD1, AC007969.5, COX18, NACAD, PLD4, FBXW2, MED28P7, TMED10P1, TMSB4XP4, NOP53,
ILDR1, LAMA2, IQSEC1, SPATA13, MNT, PCDHGB6, SHROOM3, ZNF740, SPDEF, AC007875.2, ZNF778, PGPEP1, COQ8B, PRRG2, AJM1, TEX101, PDGFRA, RLIMP2, FAM53B, CHRNB4, NID2, PHKA1P1, COX7C, ZC3H4, RP11-134F2.8,
C11orf21, SPTBN2, ZBED4, PTPRS, RP11-20I23.1, RP11-497H16.8, GOLGA6L1, NICN1, ARHGAP35, AC009302.2, RP11-235E17.2, RP11-5A19.5, MIGA1, RPS11P5, RP11-340I6.6, IL17RA, ZNF783, GPR12, HTT, TNRC18P1, TMEM255A, DIRC3, FZD4, CTD-2192J16.24, ZNF106
